protein targeting to Golgi apparatus
Sus scrofa, Gene Ontology annotations

The process of targeting specific proteins to the Golgi apparatus. Usually requires an organelle-specific protein sequence motif or a protein modification (for example a palmitoylation).

Identifier: GO:0140450
Parent terms: is a protein targeting; is a establishment of protein localization to organelle
Aspect: biological process
Evidence codes: IEA electronic annotation

Genes annotated directly (2):
- GOLPH3L (golgi phosphoprotein 3 like): involved in, IEA
- ZDHHC15 (zinc finger DHHC-type palmitoyltransferase 15): involved in, IEA
